Organism: Danio rerio
Source: FishEnrichr library GO Biological Process 2018
Set type: genes annotated to a Gene Ontology biological process

Genes (53):
- col2a1a (collagen, type II, alpha 1a)
- smg6 (SMG6 nonsense mediated mRNA decay factor)
- mbnl2 (muscleblind-like splicing regulator 2)
- rplp2b (ribosomal protein, large P2b)
- ncoa2 (nuclear receptor coactivator 2)
- pxna (paxillin a)
- grhl2b (grainyhead like transcription factor 2b)
- grhl2a (grainyhead like transcription factor 2a)
- rerea (arginine-glutamic acid dipeptide (RE) repeats a)
- kctd15a (potassium channel tetramerization domain containing 15a)
- pitpnaa (phosphatidylinositol transfer protein, alpha a)
- nsd2 (nuclear receptor binding SET domain protein 2)
- twist1a (twist family bHLH transcription factor 1a)
- rps4x (ribosomal protein S4 X-linked)
- rpl28 (ribosomal protein L28)
- mcm5 (minichromosome maintenance complex component 5)
- rad21a (RAD21 cohesin complex component a)
- prmt8b (protein arginine methyltransferase 8b)
- npc1 (Niemann-Pick disease, type C1)
- sumo1 (small ubiquitin like modifier 1)
- atp13a2 (ATPase cation transporting 13A2)
- kctd15b (potassium channel tetramerization domain containing 15b)
- ccn2a (cellular communication network factor 2a)
- rpl24 (ribosomal protein L24)
- ghrl (ghrelin and obestatin prepropeptide)
- igfbp3 (insulin like growth factor binding protein 3)
- upf2 (UPF2 regulator of nonsense mediated mRNA decay)
- mcl1b (MCL1 apoptosis regulator, BCL2 family member b)
- ca8 (carbonic anhydrase 8 (inactive))
- map1b (microtubule-associated protein 1B)
- auts2a (activator of transcription and developmental regulator AUTS2 a)
- pknox1
- twist1b (twist family bHLH transcription factor 1b)
- chd7 (chromodomain helicase DNA binding protein 7)
- mcl1a (MCL1 apoptosis regulator, BCL2 family member a)
- mcu (mitochondrial calcium uniporter)
- dlx2a (distal-less homeobox 2a)
- barx1 (BARX homeobox 1)
- sumo3a (small ubiquitin like modifier 3a)
- ttpa (tocopherol (alpha) transfer protein)
- chd2 (chromodomain helicase DNA binding protein 2)
- agbl5 (AGBL carboxypeptidase 5)
- tbx1 (T-box transcription factor 1)
- rps3 (ribosomal protein S3)
- fabp3 (fatty acid binding protein 3, muscle and heart)
- rpl11 (ribosomal protein L11)
- apela (apelin receptor early endogenous ligand)
- apoa2 (apolipoprotein A-II)
- ids (iduronate 2-sulfatase)
- upf1 (UPF1 RNA helicase and ATPase)
- tiprl (TIP41, TOR signaling pathway regulator-like (S. cerevisiae))
- notch3 (notch receptor 3)
- ascl1b (achaete-scute family bHLH transcription factor 1b)

Set: smg7
